Organism: Homo sapiens
Source: Harmonizome dataset GWAS Catalog SNP-Phenotype Associations
Set type: phenotype
Association: gene-phenotype associations by manual GWAS curation
Measurement: genetic association by data aggregation from genome-wide association and other genetic association studies

Genes (8):
TIPARP, BABAM1, BRIP1, SKAP1, CHMP4C, HNF1B, MLLT10, ANKLE1

Gene list: Ovarian cancer
A female reproductive organ cancer that is located_in the ovary. (Human Disease Ontology, DOID_2394)
Link: https://www.ebi.ac.uk/gwas/search?query=Ovarian cancer
